Organism: Homo sapiens
Source: Probes & Drugs

Targets (7):
- CYP2D6 (cytochrome P450 family 2 subfamily D member 6 (gene/pseudogene)): biochemical pActivity 4.85
- CYP2C19 (cytochrome P450 family 2 subfamily C member 19): biochemical pActivity 7.45
- ALDH1A1 (aldehyde dehydrogenase 1 family member A1): biochemical pActivity 4.85
- PTPN11 (protein tyrosine phosphatase non-receptor type 11): biochemical pActivity 5.0
- CYP2C9 (cytochrome P450 family 2 subfamily C member 9): biochemical pActivity 5.4
- POLB (DNA polymerase beta): biochemical pActivity 4.6
- CYP3A4 (cytochrome P450 family 3 subfamily A member 4): biochemical pActivity 5.3

Compound: PD229182
